# bone maturation

Organism: Gallus gallus
Source: Gene Ontology annotations
Aspect: biological process
Evidence codes: IEA electronic annotation

A developmental process, independent of morphogenetic (shape) change, that is required for bone to attain its fully functional state.

Genes annotated directly (1):
- MBTPS2 (membrane bound transcription factor peptidase, site 2): involved in, IEA

Further genes annotated to more specific terms (4):
- SEMA4D (semaphorin 4D)
- PHOSPHO1 (phosphoethanolamine/phosphocholine phosphatase)
- ADAMTS12 (ADAM metallopeptidase with thrombospondin type 1 motif 12)
- IGF1 (insulin like growth factor 1)

Identifier: GO:0070977
Parent terms: is a animal organ maturation; part of bone development
Child terms with annotated genes: ossification involved in bone maturation (4)
